GO term: cellular response to histidine
Species: Saccharomyces cerevisiae S288C
Database: Gene Ontology annotations
Description: Any process that results in a change in state or activity of a cell (in terms of movement, secretion, enzyme production, gene expression, etc.) as a result of a histidine stimulus.
Identifier: GO:0071232
Parent terms: is a cellular response to amino acid stimulus; is a response to histidine; is a cellular response to nitrogen compound; is a cellular response to oxygen-containing compound
Aspect: biological process
Evidence codes: IDA direct assay

Genes annotated directly (2):
- GCN2 (serine/threonine-protein kinase GCN2): involved in, IDA PMID:7621831
- GCN20 (putative AAA family ATPase GCN20): involved in, IDA PMID:7621831
